Curated Gene Ontology annotations of one organism
Evidence codes: EXP inferred from experiment

homoserine O-acetyltransferase activity (molecular function, GO:0004414)
- metAA (Homoserine O-acetyltransferase): enables, EXP PMID:28581482

Organism: Catenibacterium mitsuokai DSM 15897
